RPL4P5 (Homo sapiens): relations recorded in curated interaction databases

RPL4P5 interacts with EEF1G (BioGRID) [PMID 16169070]; PRSS23 (BioGRID) [PMID 16169070]; TRIM9 (BioGRID) [PMID 16169070].